Mental retardation short stature unusual facies
Homo sapiens, Enrichr library Rare Diseases AutoRIF ARCHS4 Predictions

Set type: genes associated with a disease
Resource: https://amp.pharm.mssm.edu/geneshot/

Genes (200):
MARF1, ARCN1, VAV2, FAM120A, LARP1, APP, UBE3C, BAG6, CMTR1, SEC61A1, DIP2B, BLTP2, NOMO1, FAM168A, AFF4, TATDN2, DIDO1, ASXL1, ESYT2, OSBP, IGF2R, STRN, UBQLN1, A2M, KDM5C,
SLC39A14, KHNYN, MFN2, ITIH2, GNB1, TJP2, CPSF7, ECPAS, ARHGEF11, SP1, SRRM2, MED13, PICALM, PRRC2A, GPR107, ITIH3, TGOLN2, PURB, AP1G1, SLC39A7, SUPT6H, RRBP1, ACIN1, SKI, CPD,
DYNLL2, ATP11B, ROCK2, CLTC, UPF1, EIF4G1, MAPKAPK2, NOMO2, AKT1, FUBP3, SLK, AP2B1, ARHGAP35, EFR3A, EIF3A, NFE2L1, KIF5B, C6orf89, NOP9, BAZ2A, SPTBN1, CSDE1, ZDHHC5, PPP3R1, ATXN2L,
GBF1, SEC16A, DIAPH1, RAD23B, UBE2H, KDM7A, SMCR8, KDM2A, GLYR1, ADIPOR2, VPS13D, WNK1, AGFG1, TCF20, GCN1, ACTR2, USP7, ILRUN, ERGIC1, MYH9, USP24, MINK1, RNF169, ZNF664, GANAB,
KDM3B, RALGAPB, SMG5, HDGF, DYNC1H1, PBX2, USP12, ATXN1L, ARFGEF2, ITPR2, UBR4, ISY1-RAB43, ACSL4, AGT, MED13L, GSK3B, YWHAG, DDX42, TMEM127, HIRA, TRRAP, UGGT1, PPTC7, HUWE1, HECTD1,
TF, HIVEP2, TLN1, PIP5K1A, SERPINF2, ASXL2, TM9SF4, CANX, TAOK2, MTPN, PATL1, RPS6KA3, BPNT2, DENND5A, INPPL1, ANKRD52, PLCG1, TRIP12, C4A, WDFY3, TM9SF3, WDR26, PRPF8, APLP2, APOH,
HTT, ATRN, CDC42BPB, F2, UBP1, DDX17, ZFP91, CHD4, TMEM63B, SRCAP, SORT1, MAP4K4, DNAJC5, HNRNPUL1, PACSIN2, MACF1, HDLBP, RAPGEF1, TAF15, CNOT1, GLUD1, DHX38, IPO7, LMTK2, ASGR2,
RCOR1, USP32, HNRNPUL2, ATXN7L3, IL13RA1, MYO9B, TRAPPC10, CCDC47, ATP13A3, RAB35, ETF1, SERPIND1, ANO6, NUFIP2, BCL2L2, PANK3, ERBIN, ZDHHC20, FAM168B, ZNF592, CDC50A, LAMP1, UHMK1, CHMP4B, CERS2
